# clathrin-dependent endocytosis (GO:0072583)

Organism: Homo sapiens
Source: miEAA, GO Annotations indirect mature

microRNAs (480):
hsa-let-7a-5p hsa-let-7c-5p hsa-let-7e-5p hsa-miR-1-3p hsa-miR-101-3p hsa-miR-103a-2-5p hsa-miR-103a-3p hsa-miR-103b hsa-miR-106a-3p hsa-miR-106a-5p hsa-miR-106b-5p hsa-miR-1178-3p hsa-miR-1184 hsa-miR-1197 hsa-miR-1199-5p hsa-miR-1205 hsa-miR-1226-3p hsa-miR-1227-5p hsa-miR-1229-3p hsa-miR-1236-3p hsa-miR-1237-3p hsa-miR-124-3p hsa-miR-1249-5p hsa-miR-1251-5p hsa-miR-1252-5p
hsa-miR-1253 hsa-miR-1262 hsa-miR-1273h-3p hsa-miR-1275 hsa-miR-1277-5p hsa-miR-128-1-5p hsa-miR-128-2-5p hsa-miR-128-3p hsa-miR-1283 hsa-miR-1287-3p hsa-miR-129-5p hsa-miR-1299 hsa-miR-1301-3p hsa-miR-1303 hsa-miR-130b-3p hsa-miR-1321 hsa-miR-1323 hsa-miR-134-5p hsa-miR-1343-3p hsa-miR-136-3p hsa-miR-140-3p hsa-miR-140-5p hsa-miR-142-3p hsa-miR-146a-3p hsa-miR-146a-5p
hsa-miR-1470 hsa-miR-147a hsa-miR-148b-3p hsa-miR-149-3p hsa-miR-155-5p hsa-miR-15a-5p hsa-miR-15b-5p hsa-miR-16-5p hsa-miR-17-3p hsa-miR-17-5p hsa-miR-181b-2-3p hsa-miR-181b-3p hsa-miR-181d-5p hsa-miR-1827 hsa-miR-185-5p hsa-miR-186-5p hsa-miR-187-5p hsa-miR-188-5p hsa-miR-18a-5p hsa-miR-1909-3p hsa-miR-1910-3p hsa-miR-1915-5p hsa-miR-192-3p hsa-miR-192-5p hsa-miR-193b-3p
hsa-miR-195-3p hsa-miR-195-5p hsa-miR-196a-5p hsa-miR-199a-5p hsa-miR-19a-3p hsa-miR-19b-3p hsa-miR-200a-5p hsa-miR-200b-5p hsa-miR-204-5p hsa-miR-205-5p hsa-miR-2052 hsa-miR-20a-5p hsa-miR-20b-5p hsa-miR-210-3p hsa-miR-211-5p hsa-miR-214-3p hsa-miR-215-3p hsa-miR-215-5p hsa-miR-216a-3p hsa-miR-218-5p hsa-miR-219b-5p hsa-miR-221-3p hsa-miR-222-3p hsa-miR-224-5p hsa-miR-2355-5p
hsa-miR-23b-3p hsa-miR-25-3p hsa-miR-2681-5p hsa-miR-26b-5p hsa-miR-27a-3p hsa-miR-27b-3p hsa-miR-29b-2-5p hsa-miR-301a-3p hsa-miR-30a-5p hsa-miR-30b-5p hsa-miR-30c-5p hsa-miR-30d-5p hsa-miR-30e-5p hsa-miR-31-5p hsa-miR-3120-3p hsa-miR-3121-3p hsa-miR-3129-3p hsa-miR-3140-5p hsa-miR-3147 hsa-miR-3148 hsa-miR-3150b-3p hsa-miR-3156-5p hsa-miR-3158-5p hsa-miR-3159 hsa-miR-3163
hsa-miR-3179 hsa-miR-3182 hsa-miR-3184-5p hsa-miR-3185 hsa-miR-3190-3p hsa-miR-32-5p hsa-miR-3202 hsa-miR-320a-3p hsa-miR-323a-3p hsa-miR-324-3p hsa-miR-329-3p hsa-miR-330-3p hsa-miR-331-3p hsa-miR-335-3p hsa-miR-335-5p hsa-miR-33a-3p hsa-miR-340-5p hsa-miR-342-3p hsa-miR-345-3p hsa-miR-34a-5p hsa-miR-3609 hsa-miR-3612 hsa-miR-3613-3p hsa-miR-3616-5p hsa-miR-3617-5p
hsa-miR-3619-5p hsa-miR-362-3p hsa-miR-3622a-5p hsa-miR-363-3p hsa-miR-3664-3p hsa-miR-3665 hsa-miR-367-3p hsa-miR-3674 hsa-miR-3678-3p hsa-miR-3680-5p hsa-miR-3681-3p hsa-miR-3688-3p hsa-miR-3688-5p hsa-miR-370-3p hsa-miR-374c-5p hsa-miR-376a-3p hsa-miR-376a-5p hsa-miR-376b-3p hsa-miR-376c-3p hsa-miR-377-3p hsa-miR-381-3p hsa-miR-382-5p hsa-miR-383-5p hsa-miR-3911 hsa-miR-3912-5p
hsa-miR-3938 hsa-miR-3944-5p hsa-miR-409-3p hsa-miR-423-3p hsa-miR-423-5p hsa-miR-424-5p hsa-miR-4252 hsa-miR-4255 hsa-miR-4260 hsa-miR-4272 hsa-miR-4287 hsa-miR-4293 hsa-miR-4303 hsa-miR-4306 hsa-miR-431-5p hsa-miR-4325 hsa-miR-4326 hsa-miR-4329 hsa-miR-4420 hsa-miR-4425 hsa-miR-4434 hsa-miR-4436a hsa-miR-4447 hsa-miR-4455 hsa-miR-4469
hsa-miR-4472 hsa-miR-4474-5p hsa-miR-4482-3p hsa-miR-4493 hsa-miR-4494 hsa-miR-4495 hsa-miR-4496 hsa-miR-4499 hsa-miR-449b-3p hsa-miR-4503 hsa-miR-4510 hsa-miR-4516 hsa-miR-4524a-3p hsa-miR-4524a-5p hsa-miR-4524b-5p hsa-miR-4525 hsa-miR-4533 hsa-miR-4635 hsa-miR-4639-3p hsa-miR-4644 hsa-miR-4651 hsa-miR-4660 hsa-miR-4662a-3p hsa-miR-4662a-5p hsa-miR-4665-5p
hsa-miR-4667-3p hsa-miR-4668-5p hsa-miR-4670-3p hsa-miR-4672 hsa-miR-4680-3p hsa-miR-4682 hsa-miR-4685-3p hsa-miR-4690-5p hsa-miR-4695-5p hsa-miR-4701-3p hsa-miR-4701-5p hsa-miR-4704-5p hsa-miR-4714-5p hsa-miR-4722-5p hsa-miR-4723-5p hsa-miR-4728-5p hsa-miR-4735-5p hsa-miR-4736 hsa-miR-4739 hsa-miR-4743-3p hsa-miR-4747-5p hsa-miR-4755-5p hsa-miR-4756-5p hsa-miR-4760-3p hsa-miR-4760-5p
hsa-miR-4762-3p hsa-miR-4769-3p hsa-miR-4776-3p hsa-miR-4778-3p hsa-miR-4779 hsa-miR-4780 hsa-miR-4782-5p hsa-miR-4784 hsa-miR-4787-5p hsa-miR-4795-5p hsa-miR-484 hsa-miR-485-3p hsa-miR-485-5p hsa-miR-486-3p hsa-miR-487a-3p hsa-miR-487b-3p hsa-miR-488-3p hsa-miR-496 hsa-miR-497-5p hsa-miR-5000-3p hsa-miR-5006-3p hsa-miR-5007-3p hsa-miR-5009-3p hsa-miR-5010-5p hsa-miR-503-5p
hsa-miR-5047 hsa-miR-505-3p hsa-miR-507 hsa-miR-5088-3p hsa-miR-5093 hsa-miR-510-3p hsa-miR-515-5p hsa-miR-516b-5p hsa-miR-5189-3p hsa-miR-5196-3p hsa-miR-5196-5p hsa-miR-5197-3p hsa-miR-519a-3p hsa-miR-519b-3p hsa-miR-519c-3p hsa-miR-519d-3p hsa-miR-519d-5p hsa-miR-519e-5p hsa-miR-520d-5p hsa-miR-520g-3p hsa-miR-520h hsa-miR-524-5p hsa-miR-526b-3p hsa-miR-526b-5p hsa-miR-532-3p
hsa-miR-539-3p hsa-miR-541-3p hsa-miR-542-3p hsa-miR-543 hsa-miR-544a hsa-miR-545-3p hsa-miR-548ah-5p hsa-miR-548an hsa-miR-548av-3p hsa-miR-548az-5p hsa-miR-548c-3p hsa-miR-548g-3p hsa-miR-548n hsa-miR-548o-3p hsa-miR-548t-5p hsa-miR-548v hsa-miR-552-5p hsa-miR-557 hsa-miR-5583-5p hsa-miR-5589-3p hsa-miR-561-3p hsa-miR-5681a hsa-miR-5684 hsa-miR-5690 hsa-miR-5694
hsa-miR-5695 hsa-miR-5698 hsa-miR-570-3p hsa-miR-5703 hsa-miR-5705 hsa-miR-5706 hsa-miR-573 hsa-miR-574-3p hsa-miR-574-5p hsa-miR-576-3p hsa-miR-578 hsa-miR-588 hsa-miR-590-3p hsa-miR-596 hsa-miR-605-3p hsa-miR-6072 hsa-miR-6073 hsa-miR-6074 hsa-miR-6077 hsa-miR-608 hsa-miR-6089 hsa-miR-6090 hsa-miR-6124 hsa-miR-6125 hsa-miR-6126
hsa-miR-6127 hsa-miR-6128 hsa-miR-6129 hsa-miR-6130 hsa-miR-6132 hsa-miR-6133 hsa-miR-615-3p hsa-miR-6165 hsa-miR-623 hsa-miR-625-5p hsa-miR-627-3p hsa-miR-629-5p hsa-miR-641 hsa-miR-644a hsa-miR-646 hsa-miR-650 hsa-miR-651-3p hsa-miR-651-5p hsa-miR-6511a-5p hsa-miR-6511b-5p hsa-miR-653-3p hsa-miR-654-5p hsa-miR-655-3p hsa-miR-656-5p hsa-miR-661
hsa-miR-665 hsa-miR-670-3p hsa-miR-6715b-3p hsa-miR-6721-5p hsa-miR-6722-3p hsa-miR-6727-5p hsa-miR-6736-3p hsa-miR-6736-5p hsa-miR-6742-3p hsa-miR-6748-5p hsa-miR-6750-5p hsa-miR-6751-3p hsa-miR-6756-5p hsa-miR-6758-3p hsa-miR-6758-5p hsa-miR-6760-5p hsa-miR-6766-5p hsa-miR-6768-5p hsa-miR-6769a-5p hsa-miR-6769b-5p hsa-miR-6773-3p hsa-miR-6776-5p hsa-miR-6780a-3p hsa-miR-6780b-3p hsa-miR-6781-5p
hsa-miR-6782-5p hsa-miR-6783-3p hsa-miR-6783-5p hsa-miR-6784-5p hsa-miR-6785-5p hsa-miR-6791-3p hsa-miR-6793-3p hsa-miR-6794-3p hsa-miR-6797-5p hsa-miR-6804-5p hsa-miR-6807-5p hsa-miR-6809-5p hsa-miR-6811-5p hsa-miR-6815-3p hsa-miR-6815-5p hsa-miR-6822-5p hsa-miR-6825-5p hsa-miR-6829-3p hsa-miR-6836-5p hsa-miR-6837-3p hsa-miR-6838-5p hsa-miR-6839-3p hsa-miR-6852-5p hsa-miR-6856-5p hsa-miR-6857-3p
hsa-miR-6865-5p hsa-miR-6866-3p hsa-miR-6867-5p hsa-miR-6869-5p hsa-miR-6870-5p hsa-miR-6871-5p hsa-miR-6873-5p hsa-miR-6875-3p hsa-miR-6878-5p hsa-miR-6881-3p hsa-miR-6882-5p hsa-miR-6883-5p hsa-miR-6884-5p hsa-miR-6885-3p hsa-miR-6888-3p hsa-miR-6891-3p hsa-miR-6891-5p hsa-miR-6893-3p hsa-miR-6894-5p hsa-miR-7-5p hsa-miR-7106-5p hsa-miR-7111-3p hsa-miR-7111-5p hsa-miR-7154-3p hsa-miR-7159-3p
hsa-miR-7161-3p hsa-miR-744-5p hsa-miR-761 hsa-miR-764 hsa-miR-765 hsa-miR-766-5p hsa-miR-7703 hsa-miR-7847-3p hsa-miR-7852-3p hsa-miR-7974 hsa-miR-8061 hsa-miR-8062 hsa-miR-8068 hsa-miR-8069 hsa-miR-8075 hsa-miR-8485 hsa-miR-875-3p hsa-miR-877-3p hsa-miR-889-3p hsa-miR-92a-2-5p hsa-miR-92a-3p hsa-miR-92b-3p hsa-miR-93-3p hsa-miR-93-5p hsa-miR-935
hsa-miR-939-3p hsa-miR-95-3p hsa-miR-98-5p hsa-miR-99a-3p hsa-miR-99a-5p
